Disease: renal hypomagnesemia 6
Species: Homo sapiens
Database: Rat Genome Database disease ontology annotations
Description: A hypomagnesemia characterized by autosomal dominant inheritance of severely lowered serum magnesium levels without other electrolyte disturbances or abnormalities in urinary magnesium excretion that has material basis in heterozygous mutation in the CNNM2 gene on chromosome 10q24.
Identifier: DOID:0060884
Synonyms: HOMG6
Parent terms: is a primary hypomagnesemia; is a renal tubular transport disease
Evidence codes: IAGP association of genotype and phenotype

Genes annotated directly (1):
- CNNM2 (cyclin and CBS domain divalent metal cation transport mediator 2): IAGP from ClinVar; IAGP from OMIM; IAGP from ClinVar PMID:24699222; 2 more
